photoreactive repair
Xenopus tropicalis, Gene Ontology annotations

The repair of UV-induced T-T, C-T and C-C dimers by directly reversing the damage to restore the original pyrimidines.

Identifier: GO:0000719
Parent terms: is a pyrimidine dimer repair
Aspect: biological process
Evidence codes: IBA biological aspect of ancestor

Genes annotated directly (1):
- cry-dash (cryptochrome DASH): involved in, IBA
